Organism: Homo sapiens
Source: Harmonizome dataset HMDB Metabolites of Enzymes
Set type: metabolite
Association: protein-metabolite associations by manual literature curation
Measurement: association by literature curation

Genes (34):
CEL, APOA5, APOC3, APOE, MTTP, MOGAT2, LIPG, DGAT1, MOGAT3, APOB, PNPLA3, LIPA, APOA4, CPT2, LPL, CETP, PNLIPRP1, MGLL, CPT1A, PNLIP, LIPC, DGAT2, PNLIPRP2, CPT1B, PLB1,
CES1, P4HB, MOGAT1, CD36, SLC27A1, APOA1, PNPLA4, LIPE, LIPF

Set: TG(18:1(9Z)/22:5(7Z,10Z,13Z,16Z,19Z)/20:4(8Z,11Z,14Z,17Z))
Link: http://www.hmdb.ca/metabolites/HMDB50256
